Organism: Homo sapiens
Source: Harmonizome dataset Pathway Commons Protein-Protein Interactions
Set type: interacting protein
Association: protein-protein associations from low-throughput or high-throughput protein-protein interaction data
Measurement: association by data aggregation

Genes (727):
DOCK1 PSMD2 UBL4A PTBP3 EIF3E MLKL SPTBN1 UBE2S WDR33 MDN1 EIF3I LDLRAP1 H2BC21 PPFIA1 PCNT POLD1 TCP1 IPO7 RBBP4 NUDT21 ENAH HLTF DCTN1 DDX1 COPS6
THOC1 MYH9 SNRPA RPS19 CSE1L EHMT1 SNRPB2 DOCK2 ARGLU1 TRIM33 RBM17 TAF15 DDB1 TSG101 CCT5 PSMC2 INTS13 MAP2K3 LRRC1 RPL8 GNB3 NCAPG EIF2B4 SCAF8 NR2F6
CPSF2 HNRNPA1 HIRA WDR5 BRD2 HNRNPH1 DTYMK UBE2N STK24 IPO5 SART1 PUM1 CNOT1 RALY GTF3C4 DDX39B RAVER1 ARHGEF1 AFG2A CHD4 RPS3 ARF5 DOCK5 XRCC1 VASP
LIMS1 NUP37 SRSF1 EXOC1 PKN2 CDC16 SUPV3L1 ATR SMARCD1 BUB1 APBB1IP PTBP2 RCOR1 COPS3 ILF3 ACTR2 DOCK8 HNRNPF COPB1 CDC27 CPNE3 EEFSEC EIF3H RAD18 KPNB1
EXOC5 BRIX1 EHD4 RPL12 MTA2 DDX19A KPNA2 RFX5 RNF32-DT H2BC3 BZW2 DDX23 FEN1 MED12 CCT3 ARFIP1 SEC31B TUBA4A CTTN AURKB SNRNP70 SREK1 LRRC47 PRPF19 RFC5
NONO SMC1A MAP7 PSMC3 CDC20 TMPO EIF2S1 ELP1 DDX3X ANAPC1 NR2C2 HSPB1 PDCD6IP ABCF3 BCLAF1 NDC80 CLINT1 TUBB4B RPL4 ARF4 GMPS RPS18 BZW1 CBX5 NR4A1
PPP2R1B HAUS7 BRD7 RPL31 MORF4L2 FUS HNRNPA3 CDK1 EPPK1 SUGT1 MVP PSMD12 HSPA5 FANCI PIK3R4 CAND1 EIF3L HNRNPD TANC2 BUB1B VPS36 TAF9 UBN1 HNRNPA0 PARP1
RPL23A HSP90AB1 PRPF8 WAPL POLR3D RPA2 ATM VPS33B SRRM1 NUP153 APLF DHX8 CCNT1 PPP1CA NELFB HNRNPAB RUVBL1 CPSF7 API5 H3-3A TRIM21 COPG1 ANXA11 SIN3A ZNF638
TUBG1 NUDC PARP4 NRG1 POLR2A INTS6 SEPTIN9 EIF4G2 TUBB3 FYTTD1 PARVB EIF4A2 ERCC6L SF3B2 PSMC4 NBN FASN CDK12 HTATSF1 NR2F2 RXRB HNRNPC ANAPC7 SUPT16H PUM2
RAD21 HIP1R DDX47 SNAPC4 TAF12 DIDO1 LRWD1 NSF CTNND1 GTF3C1 SEPTIN7 TNFAIP2 RPL24 ERCC1 BAZ1A PUF60 NACC1 YTHDC2 TRRAP SPTAN1 ELF2 ADNP SNRPD1 PURA SF3B3
YWHAE GEMIN6 HDAC1 PSMD11 MRE11 POLR1C RANGAP1 PNN RBM39 BCL7C NFIC DCTN2 PARP2 MAX KTI12 DNAJA1 CDKN2AIP TUBA3E CHD7 SRSF2 SRP19 SMCHD1 PFKM KDM1A WDR18
RIF1 CNOT3 TIAL1 CLP1 RBMX RBM15 KIFBP TLN1 SSUH2 RPS13 TAOK1 USP39 DIAPH3 PBRM1 NCAPD2 CTNNA1 NSUN5 GCN1 MACF1 ACIN1 TRAP1 TNPO1 DSP TRIM28 GTPBP1
HDLBP EIF4A3 COPG2 CNOT12 SMC3 SRSF4 H2AC19 BRD8 PFKP XPO5 HSPA6 AURKA UNC45A CDK9 PELP1 SNRPA1 EIF5B RPS6KA4 CBX3 U2AF2 TUBB RFC4 H2BC12 IK SF3A3
GSDME PRCC TUBB1 CAPZA1 PCBP2 MSH6 MBD3 ZC3HC1 TUBGCP2 NUP93 HNF4A SCRIB ILK SHC1 SNRNP200 RFC3 PLRG1 ZNF326 WIZ GULP1 NIPBL TUBA1C PCF11 TBL1XR1 EIF3G
CCT7 GAPDH EIF2S3 AQR ARCN1 SEC24C RPL13 PSMD1 RPLP0 HSPA8 MATR3 HELLS CIAO1 YBX3 SMARCB1 GNAS ARAP1 TUFM CUL1 PLK1 TLN2 PRKDC NPM1 GNA14 EXOSC6
CCT4 DNM1L AP3B1 SMARCE1 GTF3C2 PABPC1 SCYL2 RUVBL2 NUP155 SNRPD3 NCOR2 WRNIP1 RPS6KB2 EIF4A1 PPM1D SRSF3 CHD8 EPB41L3 BRD4 EDC4 EWSR1 TRIP13 SCYL1 TRIP12 PTBP1
KANSL1 STAG2 DPF2 CAPG MYBBP1A DYNC1H1 RBM45 POGZ PRPF40A SUMO1 RFX1 LUC7L2 LAS1L ELAVL1 FAF1 G3BP2 DNM2 XPO6 SMC4 AHNAK RPS25 INTS3 POLR3E SNW1 SYNCRIP
TUBGCP4 IPO9 DDX41 TWF1 ERAL1 HNRNPK U2SURP MED16 HSP90AA1 PAK4 UPF1 TMOD3 SNUPN RANBP2 ACTR1A CCNB1 TARDBP KIF27 MTA3 BCAS2 CNOT10 YY1 MORF4L1 MAP2K7 THOC2
RPL19 MSH2 RBM7 NIBAN2 EXOC7 LRRC40 XRN2 KNL1 SND1 EXOC2 MTREX USP48 RBM4 PAK1 GTPBP4 CLASP1 UBE2M PDLIM7 SEC23B GATAD2A BID MPP2 RBM14 RTCB CPSF1
DDX42 IQGAP1 LMO7 SFI1 AFG2B INTS8 DYNC1LI1 MYC SF3A2 KIF11 POLE RPL7A AKAP8 ROCK2 RBBP7 PRKAG1 BABAM1 SMC2 NCAPH GEMIN4 YEATS4 SHOC2 GTF2I XRCC5 GPS2
GTF3C5 ETV6 HSPD1 CBX1 MAGED2 PHGDH HBS1L ARFGEF2 DDX39A CPSF4 H2AC25 STAT3 EBNA1BP2 SF3A1 DRG1 ARHGEF2 ANLN CCT6A DDX46 UBC DHX9 VPS33A PSMD3 HNRNPU NUP107
STAG1 USO1 RPL22 EEF1A1 CDC73 INTS1 GATAD2B UBA5 TOX4 PRPF6 BTAF1 SFPQ TAF5L PWP1 PARVA SMARCA5 SRSF11 SRP54 RNF17 UBE2O DDX21 PPP2R1A TPX2 CDK3 ORC3
CDC5L SENP3 GSPT1 USP10 CKAP5 SNX2 PABPN1 CHD3 PSMC6 SMARCC2 HUWE1 KIF4A HNRNPA2B1 EXOC3 HSPA12A VRK1 KIF2C THRAP3 KHDRBS1 FHOD1 XRCC6 SNX12 PICALM USP24 CHEK1
SPEN CARD10 PSMC1 CHERP PRPF3 SEC23A CSK SMARCAD1 HSP90B1 UBE2Q1 MED4 SF3B4 EXOC4 CWC15 NFKB2 RIOK1 TTK SEH1L CCT2 SMARCC1 RBBP5 NF1 DHX15 NOLC1 SRRM2
ORC2 CTCF EIF2S2 RAD50 RPA1 VIM UCHL5 EPS8L2 SETX SUMO2 POLR2E ATRX SNRPE SMN2 PELO ACTL6A UPF2 MARK2 RAE1 MELK U2AF1 COPS5 GOLGB1 PSTPIP2 RBM10
FANCD2 RPA3 H2AZ1 TAF1 ANXA7 DDX17 SRP68 SNRNP40 RING1 PKP3 EHD1 HNRNPR EIF3B PCBP1 BUB3 KIF21A OLA1 ILF2 STAB1 CCT8 RACGAP1 ZBTB7C LENG9 MAD1L1 RPL36
KPNA1 TRMT1L COPA SRSF7 EIF2D PRP4K SRP72 VPS51 NAT10 SHROOM3 CSTF3 PAXIP1 CPSF3 ITPK1 ECT2 FIP1L1 DDX6 TPR DDX19B ETF1 CDC23 RNF2 SRSF5 YLPM1 PSMC5
LMNA PSMD13 KMT2D ANAPC2 DMAP1 SQSTM1 DDX5 MED12L OXSR1 NUCLEOLIN GTF3C3 DIAPH1 MLH1 INTS12 EFTUD2 H2AX RPL3 ACTB HDAC2 RNF130 MAP2K4 ARID1A NUF2 AP1B1 METTL13
HIC2 COPB2 BLM THAP1 DNAJC13 ABCF1 DYNC1LI2 DEPDC7 TUBGCP3 HNRNPM NELFCD TRUB1 MAP2K2 SMARCA2 SYMPK MYO15B UMPS FUBP1 NCOR1 FERMT1 SF3B1 SRSF6 PLEC RFC2 MAGEE2
EXOSC10 RPS14

Gene set: CHD1L
chromodomain helicase DNA binding protein 1-like. This gene encodes a DNA helicase protein involved in DNA repair. The protein converts ATP to add poly(ADP-ribose) as it regulates chromatin relaxation following DNA damage. Several alternatively spliced transcripts variants have been described for this gene. [provided by RefSeq, Jan 2012] (NCBI Entrez Gene Database, 9557)
Link: http://www.ncbi.nlm.nih.gov/gene/9557
